Gene list: PMC5364060-NIHMS808256-supplement-supp table1.xlsx-ST1b-G2M Pathways Up - Genes-Mitotic Spindle
Species: Homo sapiens
Database: Enrichr library Rummagene signatures
Study: PMC5364060
Set type: gene sets mined from supplementary tables of open-access papers
Resource: https://rummagene.com/

Labelled up (71):
KIF23 KIF2C FBXO5 OPHN1 NIN TPX2 STK38L AURKA CEP192 ARHGEF12 KNTC1 KATNA1 BUB1 KIF22 SSH2 CENPF RABGAP1 ITSN1 AKAP13 SMC4 KIF4B ARFGEF1 MYH10 PLK1 MYH9
CLASP1 PDLIM5 FGD6 MYO9B NUMA1 RANBP9 LMNB1 DLG1 BCL2L11 ABI1 TTK CKAP5 DST MARCKS RASA1 PAFAH1B1 MYO1E RASAL2 KIF5B SPTAN1 BIRC5 CDK5RAP2 CCNB2 NUSAP1 KIF1B
TUBD1 VCL PCNT TRIO ARHGAP10 DYNC1H1 RACGAP1 MID1 KIF4A SMC1A TOP2A RAB3GAP1 CDC27 ECT2 KIF11 ANLN NEK2 PALLD EPB41 MAPRE1 PRC1
